Organism: Mus musculus
Source: MSigDB 2026.2.Mm, Mammalian Phenotype Ontology

Members (462):
1700016L21Rik, A4galt, Abca2, Abcb6, Abcc1, Abcc10, Abcc4, Abraxas1, Abtb2, Acadvl, Ace, Ace2, Ache, Adam17, Adam28, Adgrv1, Adh1, Adh5, Adh7, Adipoq, Adora2b, Agtr2, Ahr, Aifm1, Aldh2,
Aldob, Alg13, Alkbh7, Als2, Amacr, Ang, Angptl4, Ank1, Anxa1, Apba3, Apod, Aqp3, Aqp4, Arx, Asgr1, Asgr2, Atf6, Atg3, Atm, Atp1a3, Atp2a2, Atp6ap2, B3gnt6, Babam1, Bag5,
Bche, Bcl2a1a, Bcl3, Bdkrb2, Bid, Blk, Blmh, Brca1, Brca2, C1qtnf4, C3, C3ar1, C4b, C5ar1, Cacna1a, Cacna1c, Camk2d, Casp4, Cat, Cav1, Ccl2, Ccm2l, Ccng1, Cd19, Cd209a,
Cd226, Cd300a, Cd36, Cd3e, Cd44, Cdadc1, Cdkn1a, Cerk, Cfp, Chek2, Clcn3, Clec4d, Clec4e, Clec7a, Clic4, Cnnm4, Cnr1, Cops6, Cpa3, Cpb2, Cr2, Creb3l3, Crlf2, Csnk1g2, Cth,
Ctnna3, Cuzd1, Cx3cr1, Cxcr2, Cyp1a1, Cyp2e1, Dclre1a, Ddx39b, Dhx58, Dino, Dnase1, Dock2, Drd1, Drd2, Dsg2, Dusp1, Dusp11, Echs1, Edil3, Edn2, Eef2, Eeig1, Eif2ak2, Eif2ak4, Enpp1,
Enpp3, Erc1, Ercc1, Esr2, Ewsr1, F13a1, F2r, F3, F8, F9, Fabp3, Fads1, Fads2, Fah, Faim, Fam3a, Fan1, Fas, Fcer1g, Fcmr, Ffar2, Fitm1, Fitm2, Fkbpl, Fndc5,
Foxe3, Foxo3, Foxp3, Fpr2, Fus, Fyn, G6pc3, Galt, Gas6, Gatm, Gclm, Gdf15, Glp2r, Gnai2, Gnaz, Gpx3, Gpx4, Grm7, Gsta3, Gstz1, Gucy1a1, Gzmb, H2ax, Habp2, Hcst,
Hgfac, Hmgn1, Hmgxb4, Hmox2, Hp, Hpcal1, Hspa12a, Hspa1b, Hspa4l, Hspb8, Htr2c, Htr7, Ifih1, Ifng, Ifngr1, Ighg1, Ighg2c, Il10, Il12a, Il12b, Il1b, Il23a, Il25, Il27ra, Il33,
Il6, Il6st, Ing1, Ing4, Insr, Ip6k2, Irak2, Irf1, Irf8, Itgb1bp2, Ivns1abp, Jam2, Kcnip1, Kcnj11, Kcnj8, Kcnk2, Kcp, Kdm1a, Kif4, Kit, Kitl, Kl, Klf15, Klhdc10, Klhl22,
Klk8, Kmt2e, Lama4, Lasp1, Lat2, Lcn10, Lcn2, Lemd2, Lepr, Lgals3, Lox, Lta, Ltb, Ly75, Map1lc3b, Map2k3, Map3k1, Map3k8, Mapk9, Marchf3, Marco, Mbl1, Mboat4, Mbtps1, Mcph1,
Mdc1, Mdm2, Mdm4, Mecom, Mertk, Metrnl, Mgmt, Mgst2, Mical1, Micu2, Mir139, Mir144, Mir145a, Mir451a, Mlxipl, Mmp7, Mmp9, Mpo, Mre11a, Mst1r, Mtdh, Mto1, Muc2, Mug1, Mus81,
Mylk3, Myzap, Nabp2, Nbn, Ncf1, Nfe2, Nfe2l2, Nfkb2, Nlrp6, Nod2, Nos1, Nos1ap, Nos2, Nos3, Notch3, Nox4, Npas4, Npy1r, Npy2r, Nr1d1, Nr1h2, Nr1h3, Nr1h4, Nrg1, Nrp2,
Nwd1, Ociad1, Oprm1, Otc, Parg, Parp1, Parp2, Paxx, Pcsk1, Pdcd1, Pdcd1lg2, Pde4b, Peli1, Peli2, Penk, Per2, Pex7, Pgap3, Pglyrp1, Pglyrp2, Pglyrp3, Pglyrp4, Pik3cb, Pik3cg, Plcl1,
Pld1, Plg, Plin5, Pmaip1, Pnpla6, Pnpla8, Pon3, Postn, Ppara, Pparg, Ppargc1a, Prap1, Prf1, Prkdc, Prkn, Pros1, Proz, Ptch1, Pten, Ptgs1, Ptgs2, Pzp, Rac2, Rad54b, Rad54l,
Raf1, Ralbp1, Rangrf, Rassf1, Rassf5, Rb1, Rbfox3, Rbm38, Reg2, Retnlb, Rgn, Rgs4, Rhbdd1, Rhbdd3, Rhcg, Ripk3, Rnf126, Rnf186, Rnf8, Rpl27a, Rprm, Rraga, Ryr1, Ryr2, S1pr3,
Sbspon, Scai, Scn1a, Scn5a, Scube1, Sdc4, Selenop, Serpina10, Serpine1, Sgcd, Sgk1, Sh3yl1, Sirt2, Skil, Slc10a1, Slc19a2, Slc22a4, Slc25a47, Slc48a1, Slc4a1, Slc5a7, Slco1b2, Sln, Slpi, Smarcal1,
Snai2, Socs1, Sod1, Sod3, Sostdc1, Sphk1, Spindoc, Spp1, Sprr2f, Srxn1, Stat3, Stip1, Stk38, Strip2, Tgm2, Thbd, Tigar, Timp1, Timp3, Timp4, Tiparp, Tirap, Tlr2, Tlr4, Tmem106a,
Tmem126b, Tmprss11f, Tnf, Tnfaip3, Tnfrsf14, Tnfrsf1a, Tnfsf10, Tnxb, Tor1a, Tpmt, Tpsg1, Trafd1, Trim27, Trim8, Trp53, Trp53bp1, Trp53inp1, Trpm7, Tslp, Txnip, Uimc1, Usp1, Usp38, Utrn, Vasn,
Vcl, Vdr, Vim, Vsig4, Vtcn1, Wif1, Wwp2, Xpo7, Yipf6, Ywhaq, Zdhhc9, Zfp148

Gene list: MP_ABNORMAL_SUSCEPTIBILITY_TO_INDUCED_MORBIDITY_MORTALITY
anomaly in the amount of an external agent required to cause death or diseased state
Exact source: MP:0020148
